GO term: sorbose reductase activity
Species: Schizosaccharomyces pombe
Database: Gene Ontology annotations
Description: Catalysis of the reaction: D-glucitol + NADP+ = L-sorbose + H+ + NADPH. The reaction may occur, to a minor extent, in the reverse direction.
Identifier: GO:0032115
Parent terms: is a oxidoreductase activity, acting on the CH-OH group of donors, NAD or NADP as acceptor
Aspect: molecular function
Evidence codes: EXP inferred from experiment

Shown not to apply (1):
- SPOM_SPAC8E11.10 (sorbose reductase): enables, EXP PMID:31132130
